# eNoSc complex (GO:0061773)

Organism: Rattus norvegicus
Source: miEAA, GO Annotations indirect mature

microRNAs (6):
rno-miR-9a-5p rno-miR-140-5p rno-miR-93-5p rno-miR-138-5p rno-miR-34a-5p rno-miR-200a-3p
